Disease: autosomal recessive nonsyndromic deafness 79
Species: Xenopus laevis
Database: Alliance of Genome Resources disease annotations
Description: An autosomal recessive nonsyndromic deafness that is characterized by prelingual onset with severe to profound, stable hearing loss and has material basis in mutation in the TPRN gene on chromosome 9q34.
Identifier: DOID:0110526
Synonyms: autosomal recessive deafness 79; autosomal recessive nonsyndromic hearing loss 79; DFNB79; TPRN-related condition
Parent terms: is a autosomal recessive nonsyndromic deafness
Evidence codes: IEA electronic annotation

Associated genes (2):
- tprn.L (taperin L homeolog): implicated via orthology, IEA based on TPRN (Hsa)
- tprn.S (taperin S homeolog): implicated via orthology, IEA based on TPRN (Hsa)
